RPL40A
Saccharomyces cerevisiae, YeastEnrichr library GO Biological Process 2018

Set type: genes annotated to a Gene Ontology biological process

Genes (68):
DBP5, DOM34, EFT1, EFT2, HBS1, IMG2, LHS1, MRF1, MRP13, MRP17, MRP51, MRPL40, MRPL44, MRPL49, MRPL50, MRPL51, MRPS28, MRPS35, MRX14, MSE1, MTG1, MTG2, NAM2, NAM9, NHP2,
NPL3, RLI1, RML2, RPL18A, RPL18B, RPL19A, RPL19B, RPL20A, RPL20B, RPL21A, RPL21B, RPL33A, RPL33B, RPL40B, RPP1A, RPP1B, RPS14A, RPS14B, RPS25A, RPS25B, RPS26A, RPS26B, RPS27A, RPS27B, RPS6B,
RPS8A, RPS8B, RRF1, RSM22, RSM23, RSM24, RSM25, RSM26, SLH1, SUI1, TEF1, TEF2, TEF4, TUF1, UTP30, YCL001W-A, YCL001W-B, YEF3
